microRNA set: Lman2
Species: Mus musculus
Database: miEAA, NPInter mature

microRNAs (20):
- mmu-miR-1192
- mmu-miR-1839-3p
- mmu-miR-697
- mmu-miR-92b-3p
- mmu-miR-1188-5p
- mmu-miR-149-5p
- mmu-miR-495-3p
- mmu-miR-1981-5p
- mmu-miR-669d-5p
- mmu-miR-181a-5p
- mmu-miR-200a-3p
- mmu-miR-671-3p
- mmu-miR-141-3p
- mmu-miR-92a-3p
- mmu-miR-367-3p
- mmu-miR-25-3p
- mmu-miR-363-3p
- mmu-miR-32-5p
- mmu-miR-680
- mmu-miR-1971
